# interstitial matrix

Organism: Sus scrofa
Source: Gene Ontology annotations
Aspect: cellular component
Evidence codes: IBA biological aspect of ancestor; IEA electronic annotation

A type of extracellular matrix found in interstitial connective tissue, characterized by the presence of fibronectins, proteoglycans, and types I, III, V, VI, VII and XII collagens.

Genes annotated directly (3):
- COL14A1 (collagen type XIV alpha 1 chain): is active in, IBA | located in, IEA
- KAZALD1 (Kazal type serine peptidase inhibitor domain 1): is active in, IBA | located in, IEA
- VIT (vitrin): is active in, IBA | located in, IEA

Genes annotated directly: located in, IEA (11):
- NEPN (nephrocan)
- EGFLAM (EGF like, fibronectin type III and laminin G domains)
- COL20A1 (collagen type XX alpha 1 chain)
- ECM2 (extracellular matrix protein 2)
- HAPLN2 (hyaluronan and proteoglycan link protein 2)
- BCAN (brevican)
- ADAMTSL4 (ADAMTS like 4)
- COL12A1 (collagen type XII alpha 1 chain)
- TNC (tenascin C)
- VWA1 (von Willebrand factor A domain containing 1)
- CCDC80 (coiled-coil domain containing 80)

Further genes annotated to more specific terms (66):
COL9A2 LUM LTBP3 IMPG2 MATN2 HAPLN4 EFEMP2 CCN2 THBS2 COL9A3 FBN2 HSPG2 THSD4 PODN HAPLN1 FBN3 COL16A1 CCN3 COL5A3 IMPG1 MATN1 LTBP1 CCN5 TSKU TNN
COL1A2 FBN1 ELN DMP1 COL6A1 CCN6 COL9A1 CCN1 SPOCK3 COL10A1 OGN EMILIN1 TNR MFAP5 OMD SPOCK1 MATN3 THBS1 COL27A1 OPTC COL11A1 SPOCK2 MFAP4 EMILIN2 MFAP2
FBLN2 COL5A1 LTBP2 MMRN1 MFAP1 CCN4 CHADL TGFBI COL1A1 EPYC MATN4 LAMA1 THBS3 EMILIN3 HAPLN3 EMID1

Identifier: GO:0005614
Parent terms: is a extracellular matrix
Child terms with annotated genes: gel phase of interstitial matrix (17); solid phase of interstitial matrix (52)
